Sunitinib malate
Homo sapiens, DSigDB

Evidence: approved drug, PubChem bioassay activity

Targets (9):
- CSF1R (colony stimulating factor 1 receptor)
- FLT1 (fms related receptor tyrosine kinase 1)
- FLT3 (fms related receptor tyrosine kinase 3)
- FLT4 (fms related receptor tyrosine kinase 4)
- KDR (kinase insert domain receptor)
- KIT (KIT proto-oncogene, receptor tyrosine kinase)
- PDGFRA (platelet derived growth factor receptor alpha)
- PDGFRB (platelet derived growth factor receptor beta)
- RET (ret proto-oncogene)
